Organism: Homo sapiens
Source: Harmonizome dataset CTD Gene-Chemical Interactions
Set type: chemical
Association: gene-chemical associations by manual literature curation
Measurement: association by literature curation

Genes (13):
- STAT5A (signal transducer and activator of transcription 5A)
- PARP1 (poly(ADP-ribose) polymerase 1)
- BID (BH3 interacting domain death agonist)
- CASP9 (caspase 9)
- CASP3 (caspase 3)
- RELA (RELA proto-oncogene, NF-kB subunit)
- BAX (BCL2 associated X, apoptosis regulator)
- CYCS (cytochrome c, somatic)
- STAT3 (signal transducer and activator of transcription 3)
- STAT6 (signal transducer and activator of transcription 6)
- FAS (Fas cell surface death receptor)
- BCL2 (BCL2 apoptosis regulator)
- CHUK (component of inhibitor of nuclear factor kappa B kinase complex)

Set: 4'-methoxy licoflavanone
Link: http://ctdbase.org/detail.go?type=chem&acc=C584368
